Organism: Rattus norvegicus
Source: Gene Ontology annotations
Aspect: molecular function
Evidence codes: IDA direct assay; IEA electronic annotation; ISO sequence orthology; ISS sequence or structural similarity

Genes annotated directly (3):
- Hmga2 (high mobility group AT-hook 2): enables, ISS; IEA; ISO
- Hmgb1 (high mobility group box 1): enables, IDA PMID:17964600; ISO
- Trex1 (three prime repair exonuclease 1): enables, IEA; ISO

Genes annotated directly: enables, ISS (5):
Hmgb3, LOC134485624, Sry2, Hmgb1l2, LOC134483981

Genes annotated directly: enables, ISO (10):
Gata1, Top1, Hhex, Sry, Sry3b2, Foxd1, Hmgb2l2, Foxc1, Hmga1, Terf1

Genes annotated directly: enables, ISS; ISO (4):
Top2a, Lef1, Hmgb2l1, Hmgb2

Further genes annotated to more specific terms (3):
Parp1, Cebpg, Sap30l

GO term: DNA binding, bending
The activity of binding selectively and non-covalently to and distorting the original structure of DNA, typically a straight helix, into a bend, or increasing the bend if the original structure was intrinsically bent due to its sequence.
Identifier: GO:0008301
Synonyms: DNA bending activity; DNA bending involving DNA binding
Parent terms: is a DNA binding
Child terms with annotated genes: sequence-specific DNA binding, bending (1); non-sequence-specific DNA binding, bending (6)
